developmental and epileptic encephalopathy 45
Mus musculus, Alliance of Genome Resources disease annotations

A developmental and epileptic encephalopathy characterized by onset in the first year of life of seizures, global developmental delay, severely impaired intellectual development, hypotonia, and other persistent neurologic deficits that has material basis in heterozygous mutation in the GABRB1 gene on chromosome 4p13.

Identifier: DOID:0080428
Synonyms: DEE45; early infantile epileptic encephalopathy 45; EIEE45
Parent terms: is a early infantile epileptic encephalopathy; is a autosomal dominant disease; is a developmental and epileptic encephalopathy
Evidence codes: IEA electronic annotation

Associated genes (1):
- Gabrb1 (gamma-aminobutyric acid type A receptor subunit beta 1): implicated via orthology, IEA based on GABRB1 (Hsa)
